Organism: Mus musculus
Source: TFLink, small- and large-scale evidence

Targets (573):
Mapkapk5, Cfap20dc, Trim28, Zranb2, Nr6a1, Rab24, H2bc7, Ctcf, Tex14, Il21, Stat5a, Zbtb7a, Cep44, Caprin2, Fbxo8, Dctn1, Proser1, Srcap, Synj2, Atxn2l, Tbx15, Dtnb, Sdk1, Csf2, Man1b1,
Cops6, Bmp1, Bcorl1, Polr2e, Clhc1, Narf, Arl6ip5, Gm10722, Slc39a7, Ecel1, Knstrn, Smad5, Notch3, Nr1h2, Mrpl9, Abhd17c, Ccr9, Adgrb2, Rab3il1, Adrm1, Syne2, Pkp3, Ehmt1, Sf1, Plek2,
Suds3, Elmod1, Smad3, H2ac12, Cnpy1, Slc2a3, Med12l, Tnik, Bckdha, Recql, Abcb6, Fam78a, Agbl5, H1f4, Blcap, Gtf3c5, Polh, Dapk3, Klhl10, Gnas, Ssbp4, Ptprs, Atp5f1c, Cebpg, Josd1,
Sh2b3, Hs6st1, Lcp1, Ovol1, Atp8b1, Echdc1, Zglp1, Slc43a2, Lrp8, Exd2, Klhl22, Ptpn22, Hmg20b, Hs6st2, Slc35a4, Crlf3, Slc35b4, Cbfb, Cemip, D630045J12Rik, Axin2, Sugct, Cdc27, Dnajc25, Trp53i11,
Runx2, Setd1a, H2ac8, Ncln, Atp7b, Myo5c, Ece1, Zfp786, Dcun1d4, Midn, Jpt2, Sufu, Pip5k1c, Dnal1, Rps12, Hspa9, Ccdc92, Dlg3, Nfatc4, Tsc22d1, Strbp, Gm11168, Mrpl33, Trim26, St8sia6,
Snap91, Nrn1, Kdm1a, H2ac11, Ctbp1, Gramd1a, Slc6a2, Arhgdia, Exosc5, Chic2, Brpf3, Slc25a29, Por, Bms1, Pcsk4, Nr2f1, Myl4, Sdk2, Tmem68, Lamp2, Foxo1, H2bc4, Mbp, Slc25a23, Pi4kb,
Wapl, Nr3c2, Noc2l, Cpeb1, H2ac22, Gm20458, Caprin1, Naa12, Alg11, Spata1, Rasl10b, Wwp1, Vps52, Trp53i13, H2ac15, Hmgb3, Tpcn1, Vstm2b, Ttll1, Cxxc1, Thap7, Arhgef1, Fbxo31, Prelid3b, Lrrk2,
Rnf8, Nt5c3b, Cd86, Clec2d, Zdhhc24, Coro1a, Hes1, Asns, Armc6, Zfp609, Il7r, Lrba, H2ac7, Ccdc122, Iqcg, Phf14, Tgs1, Gm10719, Cep120, Gm42878, Rsrp1, Depdc1b, Pllp, Tenm3, H2ac23,
Adk, Gipc2, Tex30, Slc39a11, Gphn, H4c1, Kcnk15, Sh3bp5l, Nhlrc3, Vdac3, Rpl34, Entpd2, Mtarc1, H2ac13, Stk32a, Kcnq2, Wdhd1, Tnfrsf9, Rbm39, Zc3h3, Kin, Pola2, Golt1b, Cycs, Rnf128,
Ak6, Stard10, Pcmt1, Psmd12, Kat6b, Mdm2, Lhx6, Bcat1, Tsc2, Serf1, Agfg1, Zbtb2, Fndc3a, Herc4, Mlec, St3gal5, Vps54, Patl1, Srd5a1, Prkn, Gtf3c6, Selenot, H2bc3, Polr3f, Eif5a,
Gm20503, Hip1, Mrps5, Zfp711, Ccdc107, Rexo1, Arhgap11a, A730071L15Rik, Klre1, Fam163a, Mylip, Piezo1, Gbp8, Tmod1, Hadha, Nfe2l3, Ctnnal1, Rec8, Dtwd2, Slit2, Ano8, Baiap2l2, Dpysl3, Ogdh, Slc9d1,
Nipbl, Dlk2, Pacsin3, Actn1, Col2a1, Msl2, Dusp8, Rhod, Pdgfa, Lrrfip1, Susd3, Dusp10, Itpr2, Tti2, Pxdc1, H2bc18, Arhgef40, Xpo5, Yif1a, Nop58, Tfeb, Dzank1, Eif2b3, Gm21738, Hic1,
Casp4, Ciart, Coxfa4, Zfp672, Alkbh5, Nt5c2, Lsm7, Socs4, Padi4, Tor3a, Stam2, Fam98c, Mrgbp, Gbp7, Lrrc63, Dmrtb1, Ppp1r16a, Krtcap3, Actr10, Akt1, Otub2, Surf6, Ankrd13c, Arrdc3, Pnpla8,
Syk, Dnal4, Cic, Gorab, Znrf1, Ap3d1, Cisd1, Fastkd3, Meis2, Ap3m1, Ep400, Daxx, Map3k8, Nup88, H2bc9, Nme6, Gtf3c1, Gm10717, Dync1li2, Gm10715, Cyp24a1, Msi2, Cd2, Epha2, Ube2s,
Mllt6, Rin3, Pmaip1, Tkt, Tgif2, Grcc10, Zbtb17, Ing5, Reep6, Rabggtb, Myo18a, Irgq, Plagl1, Ezr, H3c2, Krt83, Fbxw2, Gpr62, Afap1l1, Eed, Nxf1, Cela2a, Tlcd1, Hdac7, Gdnf,
Tpd52, Actg1, Tsen2, Pacrg, Ptp4a1, Ankle2, Fam117a, Hadhb, Ppfia3, Rbbp5, Ifih1, Auts2, Susd4, Diras2, Pcyt2, Srm, Ankrd28, Camsap1, Cldn12, Lacc1, Ace3, Gpr155, Sobp, Lilrb4a, Hlf,
Rac1, Nek8, Snx32, Yap1, Ehmt2, Frg2f1, Rad17, Dph6, Zfhx3, Rundc3a, Uvssa, Mst1r, Rcor1, Rps27a, Phactr2, Mtrr, Cenpo, Med28, Aida, 1600014C23Rik, Nrsn1, Vwa7, Plec, Tcf3, Cntnap3,
Ext1, Tmem80, Mtss2, Nsun2, Tmem223, Gm10720, Nuak1, Dcaf8, Ldlrad3, Gng7, Pin4, Coro1c, Srrm2, Tmem131l, Rbpj, Adss2, Gng5, Usp27x, Alas1, Slain1, Cherp, Rpl13, Cwh43, Marchf4, Abhd15,
Trap1, Rpl38, Gtpbp3, Stx12, Il2ra, Ptbp3, H2ac4, Kmt2a, Rdm1, Eef1a1, Katnip, Patj, Meis3, Zbtb25, Fzr1, 9030612E09Rik, Supv3l1, Foxj3, Ndc80, Zfp661, Foxl1, Nthl1, Cdk1, Fstl3, Brox,
H3c1, Ssbp1, Prelid1, Kcnt1, Ankrd33b, Hagh, Ube2d2b, Unk, Sppl2b, Tnfsf18, Itgav, Rxrb, Susd1, Clip2, Plch2, Sdf4, Rgs1, Poldip3, Slc22a15, Ndufb10, Txnl4a, Actn3, Rtl5, Rassf1, Nfyb,
Wtip, Tmem171, Sugp2, Cd248, Ythdf2, Klhl17, Wipi2, Tnfrsf11a, Ppara, Sco1, Ptrhd1, Nelfa, Sp3, Slc35b1, Pah, Tbc1d14, Zbtb1, H1f1, Maneal, Rpain, Frmd4b, Rps18, Cggbp1, Tbata, Adprm,
Taf9, Ppp5c, Sf3a2, Cytip, Prkaca, Ubr4, Crtc1, Arsg, Eif6, Trim17, Vars1, Rps23, Stxbp5, H2ac6, Ttc13, Actn4, Plaat5, Nup85, Set, Ccdc40, Sys1, Drc10, Ptbp1, Zfp664, Rpl35a,
Gldc, Arhgef2, B3galt5, Erlin1, Dbp, H2ac25, Tada1, Etv6, P4ha2, Gadd45a, Ttc8, Gapvd1, Mcidas, Dll3, H2bc12, Mapkapk3, Cxcl10, Gm28043, Gpr37, 1700001O22Rik, Zcchc14, Pak6, Hist1h2ap

Transcription factor: Hdac4 (histone deacetylase 4)
